PMC5354678-oncotarget-08-10531-s008.xlsx-Chea Down PIK3Ca Altered T test-Unnamed 22
Homo sapiens, Enrichr library Rummagene signatures

Study: PMC5354678
Set type: gene sets mined from supplementary tables of open-access papers
Resource: https://rummagene.com/

Labelled down (10):
- MLLT1 (MLLT1 super elongation complex subunit)
- PHTF2 (putative homeodomain transcription factor 2)
- TLNRD1 (talin rod domain containing 1)
- NECTIN3 (nectin cell adhesion molecule 3)
- TEAD1 (TEA domain transcription factor 1)
- MACF1 (microtubule actin crosslinking factor 1)
- TLN1 (talin 1)
- MLXIP (MLX interacting protein)
- TMEM39B (transmembrane protein 39B)
- NOP10 (NOP10 ribonucleoprotein)
